Gene set: PMC8863667-Table 1.docx-0-GSE23308 WT VS MINERALCORTICOID REC KO MACROPHAGE CORTICOSTERONE TREATED DN
Species: Homo sapiens
Database: Enrichr library Rummagene signatures
Study: PMC8863667, GSE23308
Set type: gene sets mined from supplementary tables of open-access papers
Resource: https://rummagene.com/

Labelled down (42):
- ACTR1A (actin related protein 1A)
- ALG9 (ALG9 alpha-1,2-mannosyltransferase)
- ALX3 (ALX homeobox 3)
- AP2S1 (adaptor related protein complex 2 subunit sigma 1)
- APBA3 (amyloid beta precursor protein binding family A member 3)
- ARAP1 (ArfGAP with RhoGAP domain, ankyrin repeat and PH domain 1)
- ARF6 (ARF GTPase 6)
- ARMH4 (armadillo like helical domain containing 4)
- ARPC5 (actin related protein 2/3 complex subunit 5)
- ARVCF (ARVCF delta catenin family member)
- ATG3 (autophagy related 3)
- BLOC1S3 (biogenesis of lysosomal organelles complex 1 subunit 3)
- BYSL (bystin like)
- CA8 (carbonic anhydrase 8 (inactive))
- CABP2 (calcium binding protein 2)
- CAMKK2 (calcium/calmodulin dependent protein kinase kinase 2)
- CAPZA1 (capping actin protein of muscle Z-line subunit alpha 1)
- CASP4 (caspase 4)
- CASP5 (caspase 5)
- CCL2 (C-C motif chemokine ligand 2)
- CCL4 (C-C motif chemokine ligand 4)
- CCL4L1 (C-C motif chemokine ligand 4 like 1)
- CCL4L2 (C-C motif chemokine ligand 4 like 2)
- CD38 (CD38 molecule)
- CDC42SE1 (CDC42 small effector 1)
- CDS2 (CDP-diacylglycerol synthase 2)
- CHORDC1 (cysteine and histidine rich domain containing 1)
- CHRNA1 (cholinergic receptor nicotinic alpha 1 subunit)
- CIAO2B (cytosolic iron-sulfur assembly component 2B)
- CLCN5 (Cl-/H+ antiporter 5)
- CLEC4A (C-type lectin domain family 4 member A)
- CNOT7 (CCR4-NOT transcription complex subunit 7)
- COMMD7 (COMM domain containing 7)
- CPA2 (carboxypeptidase A2)
- CRHR2 (corticotropin releasing hormone receptor 2)
- CRK (CRK proto-oncogene, adaptor protein)
- CSF3R (colony stimulating factor 3 receptor)
- DDIT4 (DNA damage inducible transcript 4)
- DSCAM (DS cell adhesion molecule)
- DUSP2 (dual specificity phosphatase 2)
- KICS2 (KICSTOR subunit 2)
- VMA22 (vacuolar ATPase assembly factor VMA22)
